Organism: Homo sapiens
Source: Enrichr library BioPlex 2017
Set type: proteins that physically interact with the named protein or belong to its complex
Resource: http://bioplex.hms.harvard.edu/

Genes (23):
ATP2B2 SYT12 MYORG TEX264 TCTN2 GOLPH3 PGK2 CHRNA3 GOLPH3L SPPL2B NDFIP1 DAGLB SCGB1D1 LAPTM4B SCN3B CD1E LOC100507680 CERT1 ATP1B4 USP32 JMJD8 GAA NMU

Gene list: ENTPD7
